Organism: Homo sapiens
Source: TransmiR v3, ChIP-seq

Level 1: binding at a predicted promoter (19):
- hsa-mir-10396a
- hsa-mir-10396b
- hsa-mir-10401
- hsa-mir-12136
- hsa-mir-1302-10
- hsa-mir-1302-3
- hsa-mir-3143
- hsa-mir-3188
- hsa-mir-3190
- hsa-mir-3648-1
- hsa-mir-3648-2
- hsa-mir-548h-2
- hsa-mir-5693
- hsa-mir-5696
- hsa-mir-6724-1
- hsa-mir-6724-3
- hsa-mir-6724-4
- hsa-mir-6859-2
- hsa-mir-7-3

Level 2: binding at a promoter supported by high-throughput data (13):
hsa-mir-1273h hsa-mir-4461 hsa-mir-4485 hsa-mir-4639 hsa-mir-5695 hsa-mir-6514 hsa-mir-6802 hsa-mir-6803 hsa-mir-6804 hsa-mir-6848 hsa-mir-6859-3 hsa-mir-7705 hsa-mir-937

Transcription factor: CHAF1A (chromatin assembly factor 1 subunit A)
